Organism: Homo sapiens
Source: Probes & Drugs

Targets (5):
- BRD4 (bromodomain containing 4): biochemical pActivity 5.99
- BRD2 (bromodomain containing 2): biochemical pActivity 4.86
- BRPF1 (bromodomain and PHD finger containing 1): biochemical pActivity 6.25
- BRDT (bromodomain testis associated): biochemical pActivity 6.45
- BRD3 (bromodomain containing 3): biochemical pActivity 5.46

Compound: LT052
